Disease: cone-rod dystrophy 6
Species: Rattus norvegicus
Database: Alliance of Genome Resources disease annotations
Description: A cone-rod dystrophy that has material basis in heterozygous mutation in the GUCY2D gene on chromosome 17p13.1.
Identifier: DOID:0111011
Synonyms: Cone degeneration, autosomal dominant progressive; CORD6; RCD2; retinal cone dystrophy 2
Parent terms: is a cone-rod dystrophy; is a retinitis pigmentosa
Evidence codes: IEA electronic annotation

Associated genes (1):
- Gucy2e (guanylate cyclase 2E): implicated via orthology, IEA based on GUCY2D (Hsa), Gucy2e (Mmu)
